Organism: Homo sapiens
Source: Harmonizome dataset Pathway Commons Protein-Protein Interactions
Set type: interacting protein
Association: protein-protein associations from low-throughput or high-throughput protein-protein interaction data
Measurement: association by data aggregation

Genes (901):
ABCF1, ABCF3, ABL1, ABLIM1, ACADS, ACTB, ACTL6A, ACTR1A, ACTR2, ADGRF5, ADNP, AFDN, AFG2A, AFG3L2, AGAP3, AGPAT5, AHCTF1, AHNAK, AJUBA, AKAP8, AKT1S1, ALB, ALPI, ALYREF, AMPD2,
ANAPC1, ANAPC10, ANAPC2, ANAPC7, ANLN, ANXA11, ANXA2, ANXA7, AP1B1, AP3B1, ARAF, ARCN1, ARFIP1, ARGLU1, ARHGEF1, ARHGEF2, ARID1A, ARL1, ARL8B, ASF1A, ASH2L, ATAD3A, ATP1A1, ATP2A2, AURKA,
AURKB, BACH1, BAD, BAIAP2, BAZ1A, BCAR1, BCAS2, BCL7C, BCLAF1, BET1, BID, BLTP3B, BRAF, BRD2, BRD4, BRD7, BRD8, BTAF1, BUB1, BUB1B, BUB3, BZW1, C1orf35, C1QBP, CAD,
CAMKK1, CAMSAP3, CAPG, CAPZA1, CARD10, CBL, CCDC59, CCDC6, CCDC9, CCNB1, CCNB2, CCT2, CCT3, CCT4, CCT5, CCT6A, CCT7, CCT8, CDC16, CDC20, CDC23, CDC25C, CDC27, CDC42, CDC42EP1,
CDC5L, CDC73, CDK1, CDK11A, CDK11B, CDK16, CDK17, CDK18, CDK2, CDK9, CDKN2AIP, CEBPZ, CELF2, CENPE, CEP170, CEP170B, CEP250, CEP55, CFL1, CGN, CHAF1A, CHD1L, CHD8, CHEK1, CHERP,
CKAP5, CLASP2, CLINT1, CLIP2, CNOT1, CNOT10, CNOT12, CNOT3, COA5, COL1A1, COPA, COPB1, COPB2, COPG1, COPG2, COPS5, COX5B, CPSF2, CPSF3, CPSF6, CPSF7, CPT1A, CRTC1, CRTC2, CRTC3,
CSE1L, CSNK1A1, CSTF3, CTNNA1, CTNNB1, CTNND1, CTPS1, CUL1, CUL2, CWC15, CYFIP2, CYLD, DAZAP1, DCAF7, DCTN2, DDB1, DDX17, DDX19A, DDX19B, DDX21, DDX39A, DDX39B, DDX3X, DDX41, DDX42,
DDX47, DDX5, DDX6, DENND1A, DENND4A, DENND4C, DEPDC7, DES, DHCR7, DHX33, DHX9, DIAPH1, DIDO1, DMAP1, DMTN, DNAJA1, DNAJA2, DNAJC9, DNM1L, DNM2, DOCK11, DOCK5, DOCK8, DRG1, DSP,
DTYMK, DYNC1H1, DYNC1LI1, DYNC1LI2, DYNLL2, E2F3, ECT2, EDC3, EDC4, EEF1A1, EFTUD2, EHD1, EHD4, EHMT1, EIF2B4, EIF2D, EIF2S3, EIF3B, EIF3G, EIF3I, EIF4A1, EIF4A2, EIF4A3, EIF4E2, EIF4G2,
EIF5B, ELAVL1, ELF2, ELP1, ENAH, ENOX2, EPB41L3, EPPK1, EPS8L2, ERAL1, ERCC1, ERCC6L, ESPL1, ESS2, ETF1, ETV6, EWSR1, EXO1, EXOC2, EXOC4, EXOC5, EXOC7, EXOSC10, FAF1, FAM53C,
FANCD2, FANCI, FASN, FEN1, FERMT1, FHOD1, FIP1L1, FIS1, FLYWCH1, FOXO3, FUS, GAPDH, GAPVD1, GARRE1, GATAD2A, GCN1, GEMIN4, GEMIN6, GFAP, GIGYF1, GIGYF2, GIPC1, GMPS, GNAS, GNB3,
GNL3L, GOLGB1, GPAM, GPD2, GPS2, GRIP1, GSDME, GSTP1, GTF2I, GTF3C2, GTF3C5, GTPBP1, GTPBP2, GTSE1, GULP1, H1-3, HADHA, HAUS7, HBS1L, HDAC1, HDAC2, HDAC4, HDAC5, HDAC7, HDLBP,
HELLS, HEY1, HGS, HIC2, HIKESHI, HIP1R, HIRA, HLTF, HMGB1, HMMR, HNRNPA1, HNRNPA2B1, HNRNPC, HNRNPF, HNRNPH1, HNRNPK, HNRNPM, HNRNPU, HOXA9, HOXB9, HOXC8, HOXC9, HSP90AA1, HSP90AB1, HSP90B1,
HSPA12A, HSPA5, HSPA6, HSPA8, HSPA9, HSPB1, HSPD1, HTT, HUWE1, IER3IP1, ILF2, IMMT, IMPA1, INTS1, INTS3, INTS5, INTS6, INTS8, IPO5, IPO7, IPO9, IQGAP1, IRS2, IRS4, ITGB1,
ITPK1, KANSL1, KAT2A, KDM1A, KHDRBS1, KIAA0930, KIAA1671, KIF11, KIF1B, KIF1C, KIF21A, KIF23, KIF2C, KIF4A, KIF5B, KLC1, KLC2, KLC3, KLC4, KLF16, KNL1, KPNA2, KPNB1, KRT1, KRT14,
KRT9, KSR1, L3MBTL3, LARP1, LAS1L, LBR, LDHB, LENG1, LENG9, LIMA1, LIMS1, LMNA, LMO7, LRPPRC, LRRC1, LRRC40, LRWD1, LSM14A, LSM2, LSR, LUZP1, MACF1, MAD1L1, MAGEE2, MAP2K1,
MAP2K2, MAP2K4, MAP2K7, MAP3K2, MAP7, MAP7D2, MAPRE1, MAPRE3, MARCKS, MARK1, MARK2, MARK3, MAST2, MAST3, MATR3, MAZ, MDN1, MED12, MED12L, MED16, MED30, MED4, MED8, MELK, MKI67,
MPP2, MRE11, MSANTD4, MSH2, MSH6, MSX1, MTA2, MTA3, MTMR12, MTREX, MVP, MYBBP1A, MYH10, MYH9, MYL12A, MYL6, MYO15B, MYO1B, MYO1C, MYO6, MZT2B, NACA, NACC1, NADK, NAT10,
NAV1, NBN, NCAPD2, NCAPG, NCAPH, NCKAP1, NCKIPSD, NCOR1, NDC80, NDUFS1, NEFM, NELFA, NELFB, NF1, NFKB2, NIBAN2, NIPBL, NOC2L, NOLC1, NONO, NOTCH3, NPLOC4, NPM1, NRF1, NRG1,
NSF, NSUN5, NUCLEOLIN, NUDC, NUDT21, NUF2, NUMA1, NUP107, NUP155, NUP205, NUP50, NUP93, NUP98, ORC2, ORC3, OSBPL3, OXSR1, PAK4, PARD3, PARP1, PARP8, PARVA, PARVB, PCBP1, PCBP2,
PCLO, PCNT, PDCD6, PDCD7, PDLIM7, PDZD11, PELO, PFKFB2, PFKM, PFKP, PGAP1, PHGDH, PHLDB2, PI4KB, PICALM, PIK3C2A, PKN2, PKP2, PLEC, PLEKHA5, PLEKHA7, PLK1, PLRG1, PLS3, PMM1,
PNN, POLD1, POLG, POLR1C, POLR2A, POLR3D, POLR3E, PPFIA1, PPFIBP1, PPIL1, PPM1D, PPM1H, PPP1CA, PPP2R1A, PPP2R5D, PRC1, PRCC, PRKCI, PRKDC, PRMT1, PRP4K, PRPF19, PRPF3, PRPF31, PRPF6,
PRPF8, PSMC1, PSMC2, PSMC3, PSMC4, PSMC5, PSMC6, PSMD1, PSMD11, PSMD12, PSMD13, PSMD2, PSMD3, PSTPIP2, PTBP1, PTBP2, PTBP3, PTPN13, PTPN14, PUM1, R3HDM1, R3HDM2, RAB10, RAB11FIP1, RAB11FIP2,
RAB13, RAB1A, RAB23, RAB8B, RABAC1, RABEP1, RAC3, RACGAP1, RAD18, RAD50, RAE1, RAF1, RALGPS2, RALY, RAN, RANBP2, RANGAP1, RAPGEF6, RASAL2, RASSF8, RAVER1, RB1, RBBP4, RBBP5, RBBP7,
RBFOX2, RBM17, RBM39, RBM4, RBM45, RBM7, RBMX, RBSN, RCBTB1, RCOR1, REEP1, REEP4, RER1, RFC1, RFC2, RFC3, RFC4, RFC5, RFX1, RFX5, RHOT1, RHOT2, RICTOR, RIF1, RNF130,
RNF17, RNF32-DT, RNPC3, ROCK2, RPL11, RPL13, RPL22, RPL24, RPL30, RPL31, RPL35A, RPL38, RPLP0, RPRD1A, RPS10, RPS11, RPS13, RPS14, RPS19BP1, RPS27, RPS27L, RPS28, RPS3, RPS4X, RPS6KA4,
RPS6KB2, RPS7, RTCB, RTKN, RUVBL1, RUVBL2, RXRB, SACK1B, SACK1D, SAMD4A, SAMD4B, SART1, SCAF8, SCD, SCRIB, SCYL2, SEC16A, SEC23A, SEC24B, SEC24C, SEC61A1, SEH1L, SENP3, SEPTIN9, SERPINE1,
SETX, SF3A1, SF3A2, SF3A3, SF3B1, SF3B2, SF3B3, SF3B5, SFI1, SFMBT1, SFPQ, SH3PXD2A, SH3RF1, SH3RF3, SHC1, SHKBP1, SHOC2, SHROOM2, SHROOM3, SIN3A, SIPA1L3, SKA3, SLC16A3, SLC25A10, SLC25A3,
SLC25A4, SLC25A5, SLC25A6, SLC27A4, SLC2A1, SMARCA1, SMARCA5, SMARCAD1, SMARCB1, SMARCC1, SMARCC2, SMARCD1, SMARCE1, SMC1A, SMC2, SMC3, SMC4, SMCHD1, SMN2, SMPD4, SNAP29, SNAPC4, SNRNP200, SNRNP35, SNRNP40,
SNRNP70, SNRPA, SNRPA1, SNRPD1, SNRPD3, SNRPE, SNW1, SNX12, SNX2, SNX3, SORBS1, SORBS2, SP1, SPAG5, SPEN, SPTAN1, SPTBN1, SREK1, SRGAP2, SRI, SRP19, SRP54, SRP68, SRP72, SRRM1,
SRSF1, SRSF4, SRSF7, SSBP1, SSRP1, SSUH2, STAB1, STAG2, STAM, STAT3, STK24, STK3, STT3A, SUGT1, SUMO1, SUN2, SUPT16H, SYMPK, TAF15, TAF5L, TANC2, TARDBP, TBC1D1, TBC1D22A, TBC1D22B,
TBC1D4, TBC1D5, TBL1XR1, TCERG1, TCF7L2, TCP1, TECR, TERF2, TF, TFCP2, TFRC, THAP1, THOC2, THRAP3, TIA1, TIAL1, TIAM1, TIMM44, TLN1, TLN2, TMED10, TMEM33, TMOD3, TMPO, TNFAIP2,
TNPO1, TNPO2, TNRC6C, TNXB, TOPBP1, TP53, TP53BP2, TPD52L1, TPR, TPX2, TRAP1, TRIM21, TRIM23, TRIM28, TRIM32, TRIM33, TRIP11, TRIP13, TRMT1L, TRRAP, TRUB1, TSC1, TSC2, TSG101, TTC28,
TUBA1A, TUBA1C, TUBA4A, TUBB, TUBB4B, TUBG1, TUBGCP2, TUBGCP3, TUBGCP4, TWF1, TXN, U2AF1, U2AF2, U2SURP, UBA5, UBA52, UBC, UBE2M, UBE2N, UBE2S, UBL4A, UBN1, UCHL5, UMPS, UNC45A,
UPF1, UPF2, USO1, USP10, USP24, USP39, USP54, USP8, VAMP8, VAT1, VCP, VIM, VIPAS39, VPS33A, VPS33B, VPS36, VPS51, WDR18, WDR33, WDR41, WDR48, WNK1, WRN, WRNIP1, XPO1,
XPO5, XRCC5, XRCC6, XRN2, YEATS4, YIPF1, YKT6, YLPM1, YWHAB, YWHAE, YWHAG, YWHAH, YWHAQ, YWHAZ, ZBED4, ZBTB7C, ZC3H11A, ZC3HC1, ZCCHC8, ZFP36L2, ZMAT5, ZNF148, ZNF300, ZNF638, ZNF768,
ZW10

Gene list: CLASP1
cytoplasmic linker associated protein 1. CLASPs, such as CLASP1, are nonmotor microtubule-associated proteins that interact with CLIPs (e.g., CLIP170; MIM 179838). CLASP1 is involved in the regulation of microtubule dynamics at the kinetochore and throughout the spindle (Maiato et al., 2003 [PubMed 12837247]).[supplied by OMIM, Mar 2008] (NCBI Entrez Gene Database, 23332)
Link: http://www.ncbi.nlm.nih.gov/gene/23332
